N-terminal protein N-methyltransferase activity
Escherichia coli K-12, Gene Ontology annotations

Catalysis of the transfer of a methyl group from S-adenosyl-L-methionine (AdoMet) to the alpha-amino group of the N-terminal amino or imino acid residue of a protein substrate. For example, yeast Tae1p and mammalian family member METTL11A preferentially modify the N-terminal residue of substrates with the N-terminal sequence X-Pro-Lys, where X can be Pro, Ala, or Ser.

Identifier: GO:0071885
Parent terms: is a protein methyltransferase activity; is a S-adenosylmethionine-dependent methyltransferase activity
Aspect: molecular function
Evidence codes: IMP mutant phenotype

Genes annotated directly (1):
- prmA (ribosomal protein L11 methyltransferase): enables, IMP PMID:331082
